Set: Extracellular non-membrane-bounded organelle
Species: Homo sapiens
Database: Enrichr library Jensen COMPARTMENTS
Set type: proteins located in a subcellular compartment
Resource: http://compartments.jensenlab.org/

Genes (73):
ACADS ALMS1 APOBEC3C ASZ1 BDH1 BRD3 CALM1 CALM2 CALM3 CCDC22 CD226 CDR1 CDR2 CEBPD CES1 CHD7 CHGA CHIA CIPC CNTN5 CRNN CTTNBP2 DDX41 DR1 EGR3
ELAPOR1 ENTPD2 EXOG FLG GALP GH2 GLYR1 HBD HCCS HEXB HPR IFNA2 IRF6 LEMD3 LRBA MAN2B1 MAN2C1 MANBA MAP2K3 MAPK10 MED28 MGAM MINK1 MRPL58 MT-ND6
NLRC4 NT5M PGK1 PHF12 PMVK POLG PPAN RASA4 RCC1 REM1 SCAF4 SCG2 SCGB1D4 SERPINA4 SERPINB5 SERPINB6 SRPX2 TAF9 TCHH TFPI TMX1 TPI1 VPS13B
